microRNA set: Tob2
Species: Mus musculus
Database: miEAA, miRTarBase mature

microRNAs (1):
mmu-miR-181a-5p
